Organism: Canis lupus familiaris
Source: Gene Ontology annotations
Aspect: biological process
Evidence codes: IEA electronic annotation

Genes annotated directly (2):
- LAX1: involved in, IEA
- AXL (AXL receptor tyrosine kinase): involved in, IEA

Further genes annotated to more specific terms (243):
A0A8I3QZI7, A0A8I3S0A6, MAD2L2, DCAF15, AKIRIN2, TNIP2, LOC119868972, PRKAA1, IRS2, IGF2, TGFBR2, CCR7, BMI1, IL23A, CRTAM, KMT5C, NFATC2, A0A8I3RXZ7, CD4, PDCD1LG2, LEP, PAG1, PLA2G5, PRKAR1A, CEBPB,
VTCN1, FOXJ1, SMAD7, HSPD1, ZNF683, SLAMF8, IL2RA, CLEC12A, IL12A, TFRC, YWHAG, BTK, IHH, PTPN22, TP53BP1, SASH3, HMCES, A0A8I3PWS3, BCL6, A0A8I3S5W6, ATP11C, RAC2, BST1, PRELID1, TIPE2,
RAG1, CD5, PCK1, FBXO38, PRKDC, LOC485809, ZMIZ1, FGF10, GAS6, CD40LG, TNFSF13, IL12RB1, ZAP70, TBX21, BTLA, CAV1, LOC484314, CD27, IL18, DUSP3, LOC609523, MZB1, A0A8I3P4A1, LAT, AHR,
CD80, CBL, CSK, SPI1, IL10, EPHB2, GLI3, LOXL3, PLA2G2F, MLH1, A0A8I3PIW2, SYK, TGFB1, PAXIP1, TIGIT, CD38, DUSP10, VAV1, DDRGK1, CTSG, TLR9, PRKCZ, MIF, EP300, CD28,
AIF1, FGR, STAT5A, TYROBP, GATA3, BRD2, PRNP, PYCARD, PRDM1, MALT1, DAPL1, ATM, PARP3, ASCL2, SIRPA, BMP4, JAK3, LOC607055, KCNK18, TNFRSF13C, TNFRSF1B, TNFSF18, A0A8I3Q620, SART1, A0A8I3PDV7,
CTLA4, SLAMF1, DOCK8, TNFSF13B, TMEM131L, ICOSLG, SAMSN1, SOCS5, FOXN1, RC3H2, NCK2, A0A8I3QCF9, HLA-DMB, NCK1, IL6, RC3H1, HLA-DOA, ZBTB16, SOX11, CD6, NFAM1, LAG3, ANXA1, NKAP, IL21,
ICOS, JAK2, RHOH, FOXO3, ZP3, A0A8I3P6W8, PIBF1, NFKBIZ, HLA-DMA, LOC119875990, PTPRC, HAVCR2, A0A8I3P6S7, RARA, ZP4, CD274, KLHL22, AMBRA1, IL4, CD276, A0A8I3NB07, CCR2, IL15, PPP2R3C, CD19,
XBP1, TNFSF14, PLA2G2D, TNFRSF21, MMP14, SUPT6H, HMGB1, A0A8I3PTF6, CARD11, IRF1, RASAL3, LGALS3, SFRP1, NOD2, AP3B1, IL27, PCID2, CD69, TNFSF4, HSPH1, IL12B, GLMN, IL2, IKZF3, FOXP3,
LGALS9, FANCA, ABL1, A0A8I3PB96, SDC4, VSIR, GPR183, ARG1, INPP5D, FADD, SPN, SHLD1, SOX12, RASGRP1, MSH2, TNFRSF14, RIF1, EBI3, SOX4, CLCF1, IL36B, VSIG4, CD22, ZFP36L1, MAPK8IP1,
LOC106559612, SIT1, TNFRSF13B, IGFBP2, BANK1, ZBTB7B, HLA-DQB2, FGL1, BCL2, DLA-DQA1, IL1A, DLA-DRB1, CD86, TOX, IL1B, LCK, B2M, IL4I1

GO term: regulation of lymphocyte activation
Any process that modulates the frequency, rate or extent of lymphocyte activation.
Identifier: GO:0051249
Parent terms: is a regulation of leukocyte activation
Regulates: regulates lymphocyte activation
Child terms with annotated genes: regulation of natural killer cell activation (14); regulation of lymphocyte differentiation (81); regulation of lymphocyte proliferation (109); regulation of T cell activation (184); regulation of B cell activation (65); negative regulation of lymphocyte activation (75); positive regulation of lymphocyte activation (157); regulation of immunological synapse formation (2)
